# N-terminal peptidyl-glycine methylation

Organism: Bos taurus
Source: Gene Ontology annotations
Aspect: biological process
Evidence codes: ISS sequence or structural similarity

The methylation of the N-terminal glycine of proteins to form the derivative N-methylglycine.

Genes annotated directly (1):
- NTMT1 (N-terminal Xaa-Pro-Lys N-methyltransferase 1): involved in, ISS

Identifier: GO:0018013
Parent terms: is a N-terminal protein amino acid methylation; is a peptidyl-glycine modification
